# positive regulation of mucus secretion

Organism: Bos taurus
Source: Gene Ontology annotations
Aspect: biological process
Evidence codes: IEA electronic annotation

Any process that activates or increases the frequency, rate or extent of the regulated release of mucus from a cell or a tissue.

Genes annotated directly (2):
- ALOX12B (arachidonate 12-lipoxygenase, 12R type): involved in, IEA
- P2RY2 (purinergic receptor P2Y2): involved in, IEA

Identifier: GO:0070257
Synonyms: positive regulation of mucus production
Parent terms: is a positive regulation of secretion; is a positive regulation of multicellular organismal process; is a regulation of mucus secretion
Regulates: positively regulates mucus secretion
